Gene set: Bifid Epiglottis
Species: Homo sapiens
Database: Harmonizome dataset DisGeNET Gene-Disease Associations
Description: A midline anterior-posterior cleft of the epiglottis that involves at least two-thirds of the epiglottic leaf. It is a useful feature for clinical diagnosis because it appears to be very rare in syndromes other than Pallister-Hall-Syndrome and is also rare as an isolated malformation. (Human Phenotype Ontology, HP_0010564)
Link: https://www.disgenet.org/browser/0/1/0/C0339864
Set type: disease
Association: gene-disease associations curated from genetic association studies
Measurement: genetic association by data aggregation from genome-wide association and other genetic association studies

Genes (8):
TTF2, IFT80, WDR35, DYNC2H1, DYNC2I1, FOXE1, GLI3, DYNC2I2
